MP_ABNORMAL_POSTSYNAPSE_MORPHOLOGY
Mus musculus, MSigDB 2026.2.Mm, Mammalian Phenotype Ontology

any structural anomaly of the part of a synapse that is part of the post-synaptic cell

Exact source: MP:0015051

Members (141):
Adap1, Adgrb1, Adnp, Ank3, Arf4, Arhgap44, Arhgef6, Arhgef9, Arid1b, Atp9a, Bace1, Bbs1, Bbs4, Bbs5, Bdnf, C3, Cacna1f, Calhm2, Caln1, Camk2a, Capza2, Ccdc88a, Cdh2, Chmp2b, Clstn1,
Cntnap4, Cpeb3, Cpeb4, Cpne6, Cpt1c, Csmd3, Cttnbp2, Cul3, Cyfip2, Dact1, Dbn1, Dipk1c, Dlg4, Dlgap2, Dnajc30, Dnm1l, Ehmt1, Eif4h, Elfn1, Elp2, Fgf13, Filip1, Fmr1, Foxo6, Frmd5,
Ftsj1, Git1, Gpr158, Gpr88, Gprasp2, Grin2b, Grn, Hgsnat, Hivep2, Inka2, Ip6k3, Jade2, Kansl1, Kctd13, Kdm5c, Kif21b, Kif3b, Kif4, Klhl17, Kndc1, Lhfpl4, Lnx1, Lrfn2, Lrfn3, Lrrk2,
Lrrtm1, Lrrtm3, Lzts1, Mir501, Mmp9, Mvp, Myt1l, Nedd9, Nexmif, Nlgn2, Nptn, Nrn1, Nrp2, Nrxn3, Nsf, Nsmf, Otud7a, Pak2, Pcdh9, Phf21b, Pogz, Ppara, Ppfia3, Prss12, Rab10,
Rab39b, Rbfox3, Rem2, Rnf112, Rock2, Rps23rg1, Rps6ka3, Rps6ka5, Scn1a, Sctr, Setd1a, Shank2, Shank3, Slc12a5, Slc1a4, Slc39a8, Smc3, Srcin1, Srgap2, Srgap3, Supt16, Susd4, Syngap1, Tafa5, Tanc1,
Taok1, Thoc2, Tmem108, Tmem59, Trap1, Trmt10a, Tsc2, Tspan7, Ube3b, Upf3b, Vcp, Vrk2, Vrk3, Ythdf1, Zdhhc8, Zfp804a
